GO term: circadian regulation of gene expression
Species: Gallus gallus
Database: Gene Ontology annotations
Description: Any process that modulates the frequency, rate or extent of gene expression such that an expression pattern recurs with a regularity of approximately 24 hours.
Identifier: GO:0032922
Parent terms: is a circadian rhythm; is a regulation of gene expression
Aspect: biological process
Evidence codes: IBA biological aspect of ancestor; IEA electronic annotation; IMP mutant phenotype; ISS sequence or structural similarity

Genes annotated directly (8):
- CIART (circadian associated repressor of transcription): involved in, IEA; IBA
- CLOCK (clock circadian regulator): involved in, IMP PMID:20345751; IEA; IBA
- CRY2 (cryptochrome circadian regulator 2): involved in, IBA; IEA; ISS
- EGR1 (early growth response 1): involved in, ISS
- HDAC3 (histone deacetylase 3): involved in, IEA; ISS
- NGFR (nerve growth factor receptor): involved in, IEA; ISS
- NPAS2 (neuronal PAS domain protein 2): involved in, IMP PMID:20345751; IEA; IBA
- PASD1 (PAS domain containing 1): involved in, IEA; IBA

Genes annotated directly: involved in, IEA (25):
ATF4, GFPT1, HDAC1, HNRNPU, ID2, KDM2A, KDM5A, KDM8, KMT2A, LGR4, MC3R, MYBBP1A, MYCBP2, NAMPTP1, NCOA2, NOCT, NR1D1, NUDT12, OGT, PPARA, PPP1CA, PPP1CC, SIRT1, TOP1, USP2

Genes annotated directly: involved in, IBA; IEA (5):
BHLHE40, BHLHE41, NR0B2, NRIP1, RAI1

Genes annotated directly: involved in, IBA (5):
CRY1 LOC395100 PER2 PER3 PPP1CB
